Relations of Homo sapiens MLX in MSigDB transcription factor motif sets, through Pathway Commons

MLX has its expression controlled by AR; ESRRA; NRF1; SP1; TFAP2A; TFAP2C.